Organism: Mus musculus
Source: miEAA, miRPathDB GO Biological process mature

microRNAs (1):
mmu-miR-16-5p

microRNA set: positive regulation of non-motile cilium assembly
